GO Biological Process 2026
Organism: Homo sapiens
Source: Enrichr
Each entry lists genes annotated to a Gene Ontology biological process.

CD177, JAML, PECAM1, PIK3CD, PIK3CG, PRTN3 (Neutrophil Extravasation (GO:0072672))
AZU1, DAO, ELANE, F2, MPO, PCYOX1L, TREM1 (Neutrophil-mediated Killing of Bacterium (GO:0070944))
ARG1, AZU1, CTSG, ELANE, MPO, PCYOX1L (Neutrophil-mediated Killing of Symbiont Cell (GO:0070943))
HAAO, KYNU, NADK, NADSYN1, NAMPT, QPRT (Nicotinamide Nucleotide Biosynthetic Process (GO:0019359))
ADRB2, CALCOCO2, FYCO1, IRGM, SMCR8, TOM1, UVRAG (Positive Regulation of Autophagosome Maturation (GO:1901098))
ARRB1, ARRB2, ENTREP1, GRK2, GRK3, GRK6 (Negative Adaptation of Signaling Pathway (GO:0022401))
ANKFY1, APPL1, APPL2, AXL, CDC42, CLN3, PPT1 (Positive Regulation of Pinocytosis (GO:0048549))
ALDH18A1, ALDH1A1, CPS1, GAD1, GAD2, OTC, SLC38A1, UPB1 (Non-proteinogenic Amino Acid Biosynthetic Process (GO:0170043))
ASCL1, HAND2, INSM1, PHOX2A, PHOX2B, SOX11, SOX4 (Noradrenergic Neuron Differentiation (GO:0003357))
ATP7A, DBH, GATA3, INSM1, RNF180, SULT1A3, SULT1A4, TH (Norepinephrine Metabolic Process (GO:0042415))
SLC18A1, SLC22A1, SLC22A2, SLC22A3, SLC29A3, SLC29A4, SLC6A2 (Norepinephrine Transport (GO:0015874))
SLC18A1, SLC22A2, SLC22A3, SLC29A4, SLC6A2 (Norepinephrine Uptake (GO:0051620))
CHD7, GLI3, MSX1, PROX1, SIX4, SKI, SMCHD1, STRA6 (Nose Development (GO:0043584))
EXOSC10, EXOSC2, EXOSC3, EXOSC7, EXOSC8, EXOSC9, ZCCHC7 (Nuclear Polyadenylation-Dependent rRNA Catabolic Process (GO:0071035))
FXR1, LMNA, LMNB1, LMNB2, NDC1 (Nuclear Pore Localization (GO:0051664))
DCP1A, DCP1B, EDC3, EDC4, PNRC2, ZFP36, ZFP36L1 (Nuclear-transcribed mRNA Catabolic Process, Deadenylation-Independent Decay (GO:0031086))
ANP32A, APEX1, HMGB2, NME1, SET, TREX1, UBE4B (Granzyme-mediated Apoptotic Signaling Pathway (GO:0008626))
CTPS1, CTPS2, GMPS, PAICS, SHMT1, UMPS (Nucleobase Biosynthetic Process (GO:0046112))
SLC1A5, SLC38A1, SLC38A2, SLC38A3, SLC38A5, SLC38A6, SLC38A7, SLC38A9 (L-glutamine Transport (GO:0006868))
AQP9, SLC23A1, SLC28A1, SLC29A1, SLC29A2, SLC29A3 (Nucleobase Transport (GO:0015851))
EPG5, SLC25A16, SLC29A1, SLC29A2, SLC29A3 (Nucleobase-containing Compound Transport (GO:0015931))
AK1, AK2, AK4, AK6, CMPK1, GLRX, GUK1, NUDT13 (Nucleobase-containing Small Molecule Interconversion (GO:0015949))
BAZ2A, BEND3, DDX11, RRP8, SIRT1, SIRT2, SUV39H1 (Nucleolar Chromatin Organization (GO:1990700))
ENTPD1, ENTPD2, ENTPD3, ENTPD8, NUDT5 (Nucleoside Diphosphate Catabolic Process (GO:0009134))
ENTPD1, ENTPD2, ENTPD3, ENTPD8, NME1, RRM1, RRM2, RRM2B (Nucleoside Diphosphate Metabolic Process (GO:0009132))
DCTD, DNPH1, HPRT1, PGM2, QNG1, TK2, UCKL1 (Nucleoside Salvage (GO:0043174))
SLC28A2, SLC28A3, SLC29A1, SLC29A2, SLC29A3, SLC29A4 (Nucleoside Transport (GO:0015858))
FGF10, GPR157, HES1, METTL14, METTL3, STAT3 (Radial Glial Cell Differentiation (GO:0060019))
DCTPP1, ENPP1, ENPP3, ENTPD2, ENTPD3, ENTPD8, ITPA, SMPDL3A (Nucleoside Triphosphate Catabolic Process (GO:0009143))
DNPH1, NT5C1B, NUDT15, NUDT3, VCP (Nucleotide Catabolic Process (GO:0009166))
ABCC1, ABCC11, ABCC5, EPG5, SLC25A19 (Nucleotide Transport (GO:0006862))
LIG4, POLB, POLD1, POLD3, POLE, POLK (Nucleotide-excision Repair, DNA Gap Filling (GO:0006297))
DSPP, MAP1B, SMAD2, TGFB1, TUBB (Odontoblast Differentiation (GO:0071895))
KASH5, MAJIN, NUP98, TERB1, TERB2 (Telomere Localization (GO:0034397))
ALDH9A1, DIO1, DIO2, DIO3, FAH, MAOA (Phenol-containing Compound Catabolic Process (GO:0019336))
FIGLA, IL12B, MEIOC, YTHDC2, ZGLP1, ZP3 (Oocyte Development (GO:0048599))
ATL1, ATL2, ATL3, BNIP1, STX3, VCPIP1 (Organelle Membrane Fusion (GO:0090174))
CYP2C8, CYP2J2, CYP2R1, CYP2U1, CYP2W1, FMO1, FMO2 (Organic Acid Metabolic Process (GO:0006082))
SLC25A2, SLC25A29, SLC7A1, SLC7A2, SLC7A6 (Ornithine Transport (GO:0015822))
CASP1, NLRP3, OXSR1, PYCARD, SCN7A, TRPV3, TRPV4, WNK3 (Osmosensory Signaling Pathway (GO:0007231))
